Organism: Mus musculus
Source: Enrichr library CellMarker 2024
Set type: marker genes of a cell type
Resource: http://bio-bigdata.hrbmu.edu.cn/CellMarker/

Genes (22):
- Arg1 (arginase, liver)
- Axl (AXL receptor tyrosine kinase)
- C1qa (complement component 1, q subcomponent, alpha polypeptide)
- C1qb (complement component 1, q subcomponent, beta polypeptide)
- C1qc (complement component 1, q subcomponent, C chain)
- Cd14 (CD14 antigen)
- Cd200r1 (CD200 receptor 1)
- Cd68 (CD68 antigen)
- Csf1r (colony stimulating factor 1 receptor)
- F8 (coagulation factor VIII)
- Fcer1g (Fc receptor, IgE, high affinity I, gamma polypeptide)
- FCGR1A
- Fcgr2b (Fc receptor, IgG, low affinity IIb)
- Fcgr4 (Fc receptor, IgG, low affinity IV)
- Icam2 (intercellular adhesion molecule 2)
- Kit (Kit proto-oncogene receptor tyrosine kinase)
- Prg4 (proteoglycan 4 (megakaryocyte stimulating factor, articular superficial zone protein))
- Prom1 (prominin 1)
- S100a1 (S100 calcium binding protein A1)
- Sbds (SBDS ribosome maturation factor)
- Sell (selectin, lymphocyte)
- Tgfb2 (transforming growth factor, beta 2)

Gene set: Macrophage Undefined Mouse
